Organism: Caenorhabditis elegans
Source: Gene Ontology annotations
Aspect: molecular function
Evidence codes: IBA biological aspect of ancestor; IEA electronic annotation

Genes annotated directly (2):
- ears-1: enables, IEA; IBA
- ears-2 (Nondiscriminating glutamyl-tRNA synthetase EARS2, mitochondrial): enables, IEA; IBA

GO term: glutamate-tRNA ligase activity
Catalysis of the reaction: ATP + L-glutamate + tRNA(Glu) = AMP + diphosphate + L-glutamyl-tRNA(Glu).
Identifier: GO:0004818
Synonyms: glutamyl-tRNA synthetase activity
Parent terms: is a aminoacyl-tRNA ligase activity
